Organism: Homo sapiens
Source: Enrichr library Virus-Host PPI P-HIPSTer 2020
Set type: human proteins that interact, or are predicted to interact, with a virus or viral protein
Resource: http://phipster.org/

Genes (9):
GOPC BAG3 MAGI1 STAT1 TP53 UBE3A GRB2 STAT3 SRC

Gene list: Human papillomavirus type 16 transforming protein (gene: E6)
